Structure: whole organism (part 16 of 26)
Species: Danio rerio
Database: Alliance of Genome Resources curated wild-type expression
Description: Anatomical structure that is an individual member of Danio rerio.
Identifier: ZFA:0001094
Synonyms: multi-cellular organism
Parent terms: is a anatomical structure
Child terms with annotated genes: male organism (1486); female organism (1711); compound organ (8916); embryonic structure (3546); organism subdivision (6641); anatomical system (9646); portion of organism substance (351); cell (3033)
Aspect: zebrafish anatomy
Further genes annotated only to more specific terms: 4514

Genes expressed here, continued:
- fosab: (Pharyngula:Prim-5, RT-PCR) PMID:33437759; (Pharyngula:Prim-5, RT-PCR) PMID:37664458; 21 more
- f7i: (Adult, RT-PCR) PMID:16882884
- mpeg1.1: (Larval:Protruding-mouth, RT-PCR) PMID:28841206; (Segmentation:26+ somites, RT-PCR) PMID:28841206; 19 more
- atg13: (Larval:Days 14-20, RT-PCR) PMID:34453946; (Larval:Days 14-20, RNA-seq) PMID:34453946
- batf: (Hatching:Long-pec, RT-PCR) PMID:40054062
- vps4b: (Pharyngula:Prim-25, RT-PCR) PMID:27247351; (Pharyngula:High-pec, RT-PCR) PMID:27247351; 8 more
- celsr1b: (Segmentation:14-19 somites, RT-PCR) PMID:25715737; (Segmentation:14-19 somites, RNA in situ) PMID:15882862; 36 more
- smarca1: (Pharyngula:High-pec, RNA in situ); (Cleavage:16-cell, RNA in situ); 32 more
- klf4: (Pharyngula:Prim-5, RT-PCR) PMID:34943942; (Gastrula:Shield, RNA in situ) PMID:21687630; 2 more
- dhrs7b: (Blastula:High, RNA in situ); (Gastrula:75%-epiboly, RNA in situ); 32 more
- nort: (Gastrula:Shield, RT-PCR) PMID:31301200; (Gastrula:Bud, RT-PCR) PMID:31301200; 2 more
- pnpo: (Blastula:High, RT-PCR) PMID:34083748; (Pharyngula:Prim-5, RNA in situ) PMID:31616300; 31 more
- smarca5: (Gastrula:Shield, RNA in situ) PMID:25840431; (Pharyngula:Prim-5, RT-PCR) PMID:23667590; 3 more
- ctslb: (Blastula:Oblong, RT-PCR) PMID:17027199; (Blastula:128-cell, RT-PCR) PMID:17027199; 29 more
- zgc:112964: (Pharyngula:High-pec, RNA in situ); (Segmentation:14-19 somites, RNA in situ); 32 more
- ctnnd2b: (Blastula:Oblong, RT-PCR) PMID:22911626; (Blastula:1k-cell, RNA in situ); 42 more
- nkx1-2a: (Zygote:1-cell, RT-PCR) PMID:38798028; (Larval:Day 5, RT-PCR) PMID:38798028; 9 more
- ltk: (Larval:Protruding-mouth, RT-PCR) PMID:29078341
- crybb1l1: (Pharyngula:Prim-15, RT-PCR) PMID:32170011
- ddx41: (Blastula:High, RT-PCR) PMID:29942316; (Gastrula:50%-epiboly, RT-PCR) PMID:29942316; 29 more
- got2b (glutamic-oxaloacetic transaminase 2b, mitochondrial): (Hatching:Pec-fin, RNA-seq) PMID:35457018
- ripk2 (receptor-interacting serine-threonine kinase 2): (Juvenile:Days 30-44, RT-PCR) PMID:19699229; (Segmentation:5-9 somites, RT-PCR) PMID:19699229; 8 more
- cybb: (Segmentation:5-9 somites, RT-PCR) PMID:26662995; (Hatching:Long-pec, RT-PCR) PMID:26662995; 3 more
- ddx5: (Pharyngula:Prim-5, RNA in situ) PMID:32873816; (Larval:Day 6, RT-PCR) PMID:27289203
- ier5: (Blastula:30%-epiboly, RNA in situ); (Pharyngula:Prim-5, RNA in situ); 32 more
- dapk3: (Blastula:256-cell, RT-PCR) PMID:24983477; (Gastrula:Bud, RNA in situ) PMID:24983477; 26 more
- rbp2a: (Pharyngula:Prim-5, RT-PCR) PMID:24223173; (Larval:Day 4, RT-PCR) PMID:34172899; 4 more
- dgkb: (Larval:Day 5, RT-PCR) PMID:26963759; (Pharyngula:Prim-5, RT-PCR) PMID:26963759; 1 more
- adgrd1: (Pharyngula:Prim-15, RT-PCR) PMID:25715737; (Larval:Day 5, RT-PCR) PMID:25715737; 37 more
- pym1: (Cleavage:16-cell, RNA in situ); (Blastula:1k-cell, RNA in situ); 32 more
- serpind1: (Larval:Protruding-mouth, RT-PCR) PMID:16631158
- asmt: (Larval:Day 6, RT-PCR) PMID:35233929; (Larval:Day 4, RT-PCR) PMID:39493976
- dgcr2: (Pharyngula:Prim-25, RNA in situ); (Pharyngula:Prim-15, RNA in situ); 3 more
- cacna1db: (Larval:Day 5, RT-PCR) PMID:19222870; (Gastrula:75%-epiboly, RT-PCR) PMID:19222870
- smyhc1l (slow myosin heavy chain 1, like): (Hatching:Long-pec, RT-PCR) PMID:19517013; (Pharyngula:Prim-25, RT-PCR) PMID:19517013
- dynll2b: (Pharyngula:Prim-15, RNA in situ); (Blastula:Oblong, RNA in situ); 32 more
- sgpp2: (Pharyngula:Prim-25, RT-PCR) PMID:23229546; (Blastula:256-cell, RT-PCR) PMID:23229546; 37 more
- rpl7a: (Blastula:128-cell, RNA in situ) PMID:18356958; (Cleavage:32-cell, RNA in situ) PMID:18356958; 12 more
- csgalnact2: (Cleavage:2-cell, RNA in situ) PMID:23703795
- guca1c (guanylate cyclase activator 1C): (Larval:Day 5, RNA-seq) PMID:40649845
- jak2a (Janus kinase 2a): (Pharyngula:Prim-25, RT-PCR) PMID:19059211; (Larval:Day 5, RT-PCR) PMID:23300608; 8 more
- hbae5: (Larval:Protruding-mouth, RT-PCR) PMID:22537494; (Larval:Day 5, RT-PCR) PMID:22537494; 11 more
- cdk5rap3: (Cleavage:64-cell, RNA in situ) PMID:21523853; (Gastrula:90%-epiboly, RT-PCR) PMID:21523853; 58 more
- glrbb: (Segmentation:14-19 somites, RT-PCR) PMID:30323738; (Segmentation:5-9 somites, RT-PCR) PMID:30323738; 62 more
- prkcq: (Larval:Days 7-13, western) PMID:17403595
- thbs1a: (Larval:Day 5, RT-PCR) PMID:38311285
- cbln5: (Segmentation:5-9 somites, RT-PCR) PMID:21683091; (Pharyngula:High-pec, RT-PCR) PMID:21683091; 8 more
- ttr: (Larval:Day 4, RT-PCR) PMID:37600710; (Larval:Day 5, RT-PCR) PMID:26972049
- im:7160270: (Pharyngula:Prim-15, RNA in situ); (Gastrula:75%-epiboly, RNA in situ); 32 more
- wdr81 (WD repeat domain 81): (Pharyngula:Prim-5, RNA in situ) PMID:27390838; (Larval:Day 5, RT-PCR) PMID:27390838; 13 more
- nipsnap1 (nipsnap homolog 1 (C. elegans)): (Segmentation:1-4 somites, RT-PCR) PMID:30982665; (Gastrula:75%-epiboly, RNA in situ) PMID:30982665; 41 more
- srrt: (Blastula:1k-cell, RNA in situ); (Blastula:High, RNA in situ); 32 more
- sbds: (Zygote:1-cell, RT-PCR) PMID:32759502; (Gastrula:50%-epiboly, RT-PCR) PMID:32759502; 13 more
- chm: (Segmentation:14-19 somites, RNA in situ); (Gastrula:Bud, RNA in situ); 36 more
- kcnq2b: (Hatching:Pec-fin, RT-PCR) PMID:21692188; (Larval:Days 7-13, RT-PCR) PMID:21692188; 5 more
- pdca: (Larval:Protruding-mouth, RT-PCR) PMID:40429749
- trdn (triadin): (Larval:Day 5, RT-PCR) PMID:34575879; (Segmentation:14-19 somites, RT-PCR) PMID:34575879; 8 more
- adgre14: (Cleavage:64-cell, RT-PCR) PMID:25715737; (Blastula:Sphere, RT-PCR) PMID:25715737; 37 more
- znfl1k: (Gastrula:75%-epiboly, RNA in situ) PMID:28623229; (Blastula:30%-epiboly, RNA in situ) PMID:28623229; 1 more
- mtfp1: (Zygote:1-cell, RT-PCR) PMID:39987415
- ftr29: (Pharyngula:Prim-5, RNA in situ); (Hatching:Long-pec, RNA in situ); 32 more
- tfpi2 (tissue factor pathway inhibitor 2): (Adult, RT-PCR) PMID:23796905; (Segmentation:5-9 somites, RNA in situ) PMID:23796905; 15 more
- fzd8a (frizzled class receptor 8a): (Larval:Protruding-mouth, RT-PCR) PMID:36775210
- rcvrn2: (Larval:Days 7-13, RT-PCR) PMID:28378834
- prf1.9: (Segmentation:5-9 somites, RT-PCR) PMID:26087843; (Cleavage:4-cell, RT-PCR) PMID:26087843; 39 more
- sgcb: (Larval:Day 5, immunohistochemistry) PMID:15707578; (Pharyngula:Prim-5, RT-PCR) PMID:18459070; 4 more
- smg7: (Segmentation:20-25 somites, RNA in situ); (Blastula:30%-epiboly, RNA in situ); 41 more
- znf143a: (Pharyngula:Prim-5, RT-PCR) PMID:31969120; (Segmentation:14-19 somites, RT-PCR) PMID:31969120; 2 more
- foxo3b: (Blastula:Oblong, RNA in situ); (Blastula:Oblong, RNA in situ) PMID:21915332; 50 more
- zgc:136930: (Larval:Protruding-mouth, cDNA clone) PMID:16494865; (Larval:Day 5, cDNA clone) PMID:16494865
- dhrs3a: (Pharyngula:Prim-15, RT-PCR) PMID:21555593
- smad4a: (Gastrula:50%-epiboly, RT-PCR) PMID:34737283; (Blastula:1k-cell, RT-PCR) PMID:34737283; 29 more
- slc46a1: (Blastula:1k-cell, RT-PCR) PMID:38324257; (Hatching:Long-pec, RT-PCR) PMID:38324257; 5 more
- sf3a1: (Blastula:Oblong, RNA in situ); (Gastrula:Shield, RNA in situ); 32 more
- nkl.3: (Hatching:Long-pec, RT-PCR) PMID:25813149; (Pharyngula:Prim-5, RT-PCR) PMID:36291730; 12 more
- sh3glb2a: (Gastrula:Germ-ring, RNA in situ); (Blastula:1k-cell, RNA in situ); 32 more
- tk1: (Zygote:1-cell, RNA-seq) PMID:35346037; (Hatching:Long-pec, RNA-seq) PMID:35346037; 7 more
- septin5a (septin 5a): (Larval:Day 4, RNA-seq) PMID:35460543; (Larval:Protruding-mouth, RT-PCR) PMID:36855298
- mnx2a: (Pharyngula:Prim-5, RT-PCR) PMID:28894416; (Pharyngula:Prim-25, RT-PCR) PMID:28894416; 2 more
- mrpl13 (mitochondrial ribosomal protein L13): (Blastula:512-cell, RNA in situ); (Gastrula:50%-epiboly, RNA in situ); 32 more
- aclya: (Gastrula:50%-epiboly, RNA in situ); (Gastrula:Bud, RNA in situ); 4 more
- rxfp2a: (Cleavage:4-cell, RNA in situ); (Hatching:Long-pec, RNA in situ); 35 more
- pappab: (Pharyngula:Prim-5, RT-PCR) PMID:23430244; (Segmentation:5-9 somites, RT-PCR) PMID:23430244; 3 more
- dpm2: (Segmentation:1-4 somites, RT-PCR) PMID:27291147; (Gastrula:50%-epiboly, RT-PCR) PMID:27291147; 37 more
- nid2b: (Pharyngula:Prim-5, RT-PCR) PMID:29169924; (Hatching:Long-pec, RT-PCR) PMID:29169924
- pxnb: (Segmentation:1-4 somites, RT-PCR) PMID:27806088; (Gastrula:Shield, RT-PCR) PMID:27806088; 30 more
- npffr1l2: (Larval:Days 14-20, RT-PCR) PMID:20226824; (Gastrula:Germ-ring, RT-PCR) PMID:20226824; 30 more
- rbck1: (Pharyngula:Prim-5, RT-PCR) PMID:20956555
- atad1a: (Blastula:256-cell, RNA in situ); (Segmentation:26+ somites, RNA in situ); 32 more
- ptpn12: (Cleavage:64-cell, RT-PCR) PMID:26250342; (Segmentation:14-19 somites, RNA in situ); 69 more
- ehhadh: (Cleavage:32-cell, RNA in situ); (Gastrula:Germ-ring, RNA in situ); 32 more
- ldlrap1a: (Blastula:Dome, RT-PCR) PMID:17703193
- nkx2.2b: (Pharyngula:Prim-5, RT-PCR) PMID:33531430; (Pharyngula:Prim-5, RT-PCR) PMID:28777795
- zgc:171679 (zgc:171679): (Cleavage:16-cell, RNA in situ); (Gastrula:50%-epiboly, RNA in situ); 32 more
- nup88: (Hatching:Long-pec, RT-PCR) PMID:30543681; (Cleavage:4-cell, RT-PCR) PMID:30543681; 13 more
- mtor: (Cleavage:4-cell, RNA in situ) PMID:17222402; (Cleavage:8-cell, RNA in situ) PMID:17222402; 42 more
- znf644a: (Gastrula:Bud, RNA in situ) PMID:27546533; (Pharyngula:Prim-5, RNA in situ) PMID:27546533; 2 more
- rtf1: (Pharyngula:Prim-5, western) PMID:21338598
- foxl1: (Pharyngula:Prim-25, RT-PCR) PMID:16980626; (Segmentation:14-19 somites, RT-PCR) PMID:16980626; 15 more
- col27a1b: (Segmentation:10-13 somites, expression assay) PMID:26256560; (Pharyngula:High-pec, expression assay) PMID:26256560; 31 more
- epb41l3a: (Cleavage:16-cell, RT-PCR) PMID:30286167; (Pharyngula:Prim-5, RT-PCR) PMID:30286167; 6 more
- bckdhb (branched chain keto acid dehydrogenase E1 subunit beta): (Blastula:30%-epiboly, RNA in situ); (Gastrula:90%-epiboly, RNA in situ); 32 more
- adi1: (Gastrula:Bud, RNA in situ); (Gastrula:75%-epiboly, RNA in situ); 8 more
- dkk1a: (Gastrula:Shield, RT-PCR) PMID:21911385; (Larval:Protruding-mouth, RT-PCR) PMID:21889616; 7 more
- lgi2b: (Pharyngula:Prim-5, RT-PCR) PMID:22053218; (Larval:Protruding-mouth, RT-PCR) PMID:22053218
- ccr6b: (Gastrula:Germ-ring, RNA in situ); (Pharyngula:Prim-25, RNA in situ); 75 more
- mat2ab: (Segmentation:20-25 somites, RT-PCR) PMID:22480165; (Cleavage:16-cell, RT-PCR) PMID:22480165; 31 more
- fth1a: (Larval:Day 4, western) PMID:40653029; (Larval:Day 5, RT-PCR) PMID:30266295
- gle1: (Pharyngula:Prim-5, RNA in situ) PMID:22357925; (Segmentation:1-4 somites, RNA in situ) PMID:22357925; 5 more
- plcg1: (Cleavage:8-cell, RNA in situ) PMID:15998812; (Segmentation:10-13 somites, RNA in situ) PMID:15998812; 33 more
- ncapd2: (Blastula:512-cell, RNA in situ) PMID:19586528
- tlr9: (Larval:Day 5, RT-PCR) PMID:14687933; (Blastula:High, RT-PCR) PMID:24282308; 26 more
- slc37a2: (Larval:Day 4, western) PMID:30880002
- naif1: (Blastula:High, RT-PCR) PMID:35980103; (Gastrula:75%-epiboly, RT-PCR) PMID:35980103; 15 more
- lpar2a: (Segmentation:10-13 somites, RNA in situ) PMID:27883058; (Segmentation:14-19 somites, RNA in situ) PMID:27883058; 1 more
- hemk2 (HemK methyltransferase 2, ETF1 glutamine and histone H4 lysine): (Hatching:Long-pec, RNA in situ); (Blastula:Oblong, RNA in situ); 32 more
- cacnb4b: (Gastrula:Bud, RT-PCR) PMID:18682574; (Blastula:30%-epiboly, RT-PCR) PMID:18682574; 32 more
- tgds: (Hatching:Long-pec, RT-PCR) PMID:41159851; (Gastrula:75%-epiboly, RNA in situ) PMID:41159851; 18 more
- aaas: (Blastula:Dome, RNA in situ); (Gastrula:Shield, RNA in situ); 32 more
- irge4: (Hatching:Long-pec, RT-PCR) PMID:19779068
- pfkfb3: (Larval:Days 7-13, RNA in situ) PMID:33469036
- uevld: (Adult, RT-PCR) PMID:21575170
- tor1l3: (Zygote:1-cell, RNA in situ); (Hatching:Pec-fin, RNA in situ); 32 more
- tpte: (Larval:Days 7-13, RT-PCR) PMID:36088390
- wdr27: (Segmentation:26+ somites, RT-PCR) PMID:25139857
- bdnf: (Segmentation:14-19 somites, RT-PCR) PMID:15153250; (Segmentation:14-19 somites, RT-PCR) PMID:22951640; 56 more
- adrb1: (Segmentation:26+ somites, RT-PCR) PMID:21490253; (Segmentation:26+ somites, RT-PCR) PMID:19540320; 59 more
- galk1: (Segmentation:5-9 somites, RNA in situ); (Pharyngula:Prim-25, RNA in situ); 32 more
- lyve1a (lymphatic vessel endothelial hyaluronic receptor 1a): (Pharyngula:Prim-25, RT-PCR); (Larval:Day 5, RT-PCR); 8 more
- pth2: (Blastula:Oblong, RT-PCR) PMID:21880859; (Gastrula:Bud, RT-PCR) PMID:21880859; 29 more
- abcg5: (Larval:Protruding-mouth, RT-PCR) PMID:33725575
- gldc: (Blastula:1k-cell, RNA in situ); (Blastula:High, RNA in situ); 34 more
- casr: (Blastula:High, RT-PCR) PMID:24169558; (Cleavage:64-cell, RT-PCR) PMID:24169558; 45 more
- trim35-14: (Adult, RT-PCR) PMID:31348603; (Juvenile:Days 30-44, RT-PCR) PMID:31348603; 1 more
- acbd3: (Larval:Protruding-mouth, RT-PCR) PMID:36843607
- tlr4bb: (Pharyngula:High-pec, RT-PCR) PMID:16552074; (Larval:Day 6, RT-PCR) PMID:16552074; 30 more
- kremen1: (Pharyngula:Prim-5, RNA in situ) PMID:23484855
- slc38a9 (solute carrier family 38 member 9): (Gastrula:Shield, RNA in situ) PMID:35457018; (Gastrula:90%-epiboly, RT-PCR) PMID:35457018; 15 more
- tspan13b: (Cleavage:4-cell, RNA in situ); (Segmentation:1-4 somites, RNA in situ); 32 more
- rbpjb: (Segmentation:10-13 somites, RNA in situ) PMID:17098223; (Larval:Protruding-mouth, RNA in situ) PMID:33088589; 2 more
- si:dkey-183i3.5: (Larval:Protruding-mouth, cDNA clone) PMID:16494865; (Larval:Day 5, cDNA clone) PMID:16494865
- dre-mir-20a: (Gastrula:Bud, RNA in situ) PMID:25833418
- rtn4ip1: (Hatching:Long-pec, RT-PCR) PMID:31307377
- ccdc86: (Gastrula:50%-epiboly, RNA in situ); (Gastrula:75%-epiboly, RNA in situ); 5 more
- sphk2: (Blastula:512-cell, RT-PCR) PMID:23229546; (Blastula:High, RT-PCR) PMID:23229546; 44 more
- epx (eosinophil peroxidase): (Larval:Day 5, RT-PCR) PMID:39778749
- dytn: (Hatching:Pec-fin, RT-PCR) PMID:18042440; (Larval:Protruding-mouth, RT-PCR) PMID:18042440; 10 more
- syt4: (Blastula:Sphere, RT-PCR) PMID:31301200
- grtp1b: (Blastula:128-cell, RNA in situ); (Blastula:256-cell, RNA in situ); 32 more
- cers3a (ceramide synthase 3a): (Gastrula:75%-epiboly, RNA in situ) PMID:23203913; (Pharyngula:Prim-5, RNA in situ) PMID:23203913; 1 more
- tert: (Juvenile:Days 45-89, RT-PCR) PMID:21347393; (Hatching:Long-pec, RT-PCR) PMID:35222539; 4 more
- pip5k1aa: (Blastula:Sphere, RNA in situ); (Gastrula:Bud, RNA in situ); 33 more
- dnmt3aa: (Larval:Protruding-mouth, RT-PCR) PMID:22450363; (Pharyngula:Prim-25, RNA in situ) PMID:24123478; 9 more
- nipsnap2: (Pharyngula:Prim-15, RT-PCR) PMID:30982665; (Blastula:30%-epiboly, RT-PCR) PMID:30982665; 39 more
- aph1b: (Pharyngula:Prim-5, RT-PCR) PMID:16464238; (Cleavage:8-cell, RT-PCR) PMID:16464238; 4 more
- lepa: (Hatching:Long-pec, western) PMID:22841760; (Pharyngula:Prim-5, RT-PCR) PMID:22841760; 10 more
- sft2d3: (Blastula:Sphere, RT-PCR) PMID:17490614
- nusap1: (Gastrula:Bud, RT-PCR) PMID:21203972; (Zygote:1-cell, RNA in situ) PMID:21203972; 12 more
- rps6kb1b: (Larval:Protruding-mouth, RT-PCR) PMID:20961855
- st3gal1: (Segmentation:5-9 somites, RNA in situ) PMID:25534026; (Gastrula:Shield, RT-PCR) PMID:25534026; 2 more
- rspo3: (Hatching:Long-pec, RT-PCR) PMID:24918770; (Gastrula:90%-epiboly, RT-PCR) PMID:24918770; 25 more
- irx2a: (Gastrula:75%-epiboly, RNA in situ); (Hatching:Long-pec, RT-PCR) PMID:21046643; 10 more
- tectb: (Larval:Day 4, RT-PCR) PMID:21829695; (Hatching:Long-pec, RT-PCR) PMID:21829695; 4 more
- cdc25b: (Gastrula:90%-epiboly, RNA in situ) PMID:17969147; (Blastula:High, RT-PCR) PMID:17969147; 10 more
- nrgna: (Larval:Day 5, RT-PCR) PMID:30448381; (Adult, RT-PCR) PMID:35754711; 2 more
- mov10a: (Segmentation:20-25 somites, RT-PCR) PMID:35886872; (Hatching:Long-pec, RT-PCR) PMID:35886872; 29 more
- chrng (cholinergic receptor, nicotinic, gamma): (Adult, RT-PCR) PMID:26585318; (Larval:Protruding-mouth, RT-PCR) PMID:26585318; 9 more
- hspb7 (heat shock protein family B (small) member 7): (Segmentation:5-9 somites, RNA in situ) PMID:23850773; (Pharyngula:Prim-5, RT-PCR) PMID:17888590; 10 more
- tcirg1b: (Blastula:512-cell, RT-PCR) PMID:17703193
- mapk14a (mitogen-activated protein kinase 14a): (Gastrula:50%-epiboly, RT-PCR) PMID:16774848; (Segmentation:20-25 somites, RT-PCR) PMID:16774848; 51 more
- r3hcc1l: (Gastrula:Germ-ring, RNA in situ); (Blastula:High, RNA in situ); 32 more
- mau2: (Gastrula:Shield, RNA in situ); (Blastula:128-cell, RNA in situ); 32 more
- gsr: (Larval:Day 5, RT-PCR) PMID:39409826; (Larval:Days 7-13, RT-PCR) PMID:30718751; 1 more
- atp1a1a.1: (Gastrula:90%-epiboly, RNA in situ) PMID:22182522; (Hatching:Long-pec, RT-PCR) PMID:29750993; 5 more
- slc49a4: (Blastula:Sphere, RNA in situ); (Gastrula:Shield, RNA in situ); 32 more
- ano5b: (Pharyngula:High-pec, RNA in situ); (Blastula:128-cell, RNA in situ); 32 more
- prop1: (Hatching:Long-pec, RT-PCR) PMID:39449741; (Hatching:Long-pec, RT-PCR) PMID:21362424; 13 more
- a2m2d: (Adult, RT-PCR) PMID:21575170
- tagln: (Larval:Protruding-mouth, RT-PCR) PMID:39763071; (Larval:Days 7-13, RT-PCR) PMID:35981053
- rarga: (Segmentation:20-25 somites, RT-PCR) PMID:17195188; (Gastrula:75%-epiboly, RT-PCR) PMID:24422634; 4 more
- wdr83: (Segmentation:10-13 somites, RNA in situ); (Segmentation:5-9 somites, RNA in situ); 2 more
- wu:fb63c04: (Gastrula:Shield, RNA in situ); (Segmentation:5-9 somites, RNA in situ); 3 more
- csrp2: (Larval:Day 5, RNA-seq) PMID:40649845
- slain1a: (Gastrula:75%-epiboly, RNA in situ); (Zygote:1-cell, RNA in situ); 32 more
- jade1: (Gastrula:50%-epiboly, RT-PCR) PMID:31362746; (Blastula:Sphere, RNA in situ) PMID:31362746
- mxtx2: (Blastula:1k-cell, RT-PCR) PMID:34214072; (Gastrula:50%-epiboly, RT-PCR) PMID:34214072; 1 more
- socs1b: (Larval:Days 7-13, RT-PCR) PMID:37183607
- vtnb: (Larval:Protruding-mouth, RT-PCR) PMID:16631158; (Adult, RT-PCR) PMID:16631158
- neu3.3: (Larval:Protruding-mouth, RT-PCR) PMID:17708749; (Segmentation:26+ somites, RT-PCR) PMID:17708749; 11 more
- ugdh: (Hatching:Long-pec, RT-PCR) PMID:22815472; (Cleavage:4-cell, RNA in situ) PMID:11533493; 2 more
- dbx1a: (Hatching:Long-pec, RT-PCR) PMID:23454196; (Pharyngula:Prim-5, RT-PCR) PMID:20122919
- epoa: (Gastrula:Germ-ring, RT-PCR) PMID:17579187; (Larval:Days 7-13, RT-PCR) PMID:38492922; 69 more
- tob1a: (Blastula:30%-epiboly, RNA in situ) PMID:16890162; (Zygote:1-cell, RNA in situ) PMID:16890162; 1 more
- hapln2: (Cleavage:2-cell, RNA in situ); (Pharyngula:High-pec, RNA in situ); 32 more
- cnpy4: (Segmentation:14-19 somites, RNA in situ) PMID:16488878; (Cleavage:8-cell, RNA in situ) PMID:16488878
- alas1: (Larval:Day 5, RT-PCR) PMID:29954941; (Larval:Protruding-mouth, RT-PCR) PMID:29954941; 3 more
- wnt1: (Blastula:1k-cell, RT-PCR) PMID:21911385; (Zygote:1-cell, RT-PCR) PMID:21911385; 20 more
- rorb: (Juvenile:Days 30-44, RT-PCR) PMID:38184705; (Hatching:Long-pec, RT-PCR) PMID:38184705; 2 more
- ankha: (Segmentation:26+ somites, RT-PCR) PMID:39311118; (Pharyngula:Prim-15, RT-PCR) PMID:39311118; 20 more
- vps35: (Hatching:Pec-fin, RNA in situ); (Pharyngula:High-pec, RNA in situ); 32 more
- rps7: (Hatching:Long-pec, western) PMID:24875531; (Cleavage:64-cell, RT-PCR) PMID:21550419; 37 more
- emb: (Blastula:High, RNA in situ); (Gastrula:Germ-ring, RNA in situ); 32 more
- grm5a: (Blastula:Sphere, RT-PCR) PMID:31301200
- vgll4l: (Larval:Day 5, RT-PCR) PMID:29454044; (Segmentation:1-4 somites, RT-PCR) PMID:29454044; 17 more
- irg1l: (Larval:Day 5, RT-PCR) PMID:32651405; (Larval:Days 14-20, RT-PCR) PMID:36736605; 1 more
- scn8aa: (Hatching:Long-pec, northern) PMID:11410161; (Pharyngula:Prim-5, RT-PCR) PMID:34083748; 12 more
- slco1f4: (Larval:Day 5, RT-PCR) PMID:26308493
- mfap4.1: (Hatching:Long-pec, RNA-seq) PMID:32832870; (Pharyngula:Prim-15, RNA-seq) PMID:32832870; 6 more
- eif4e1b (eukaryotic translation initiation factor 4E family member 1B): (Segmentation:10-13 somites, RNA in situ) PMID:10653355
- ctnnd2a: (Larval:Protruding-mouth, RT-PCR) PMID:25807484; (Segmentation:10-13 somites, RT-PCR) PMID:22911626; 3 more
- nsd1b: (Blastula:High, RNA in situ) PMID:18231586; (Cleavage:8-cell, RNA in situ) PMID:18231586; 13 more
- tln2b: (Hatching:Long-pec, RT-PCR) PMID:26310270
- kdm5ba: (Juvenile:Days 30-44, RNA-seq) PMID:40649845
- ahsa1b: (Zygote:1-cell, RT-PCR) PMID:35830921; (Cleavage:16-cell, RNA in situ); 48 more
- cpo: (Larval:Days 7-13, RT-PCR) PMID:21921028; (Larval:Day 5, RT-PCR) PMID:21921028; 3 more
- anxa4: (Gastrula:75%-epiboly, RT-PCR) PMID:16889661
- ctss2.2: (Larval:Days 7-13, RT-PCR) PMID:29692779
- galnt8b.1: (Pharyngula:High-pec, RT-PCR) PMID:25026003; (Pharyngula:Prim-15, RT-PCR) PMID:25026003; 23 more
- stmn2b (stathmin 2b): (Blastula:High, RT-PCR) PMID:19272335; (Gastrula:Bud, RT-PCR) PMID:19272335; 36 more
- adipoqa: (Larval:Days 7-13, RT-PCR) PMID:18489000; (Larval:Day 6, RT-PCR) PMID:18489000; 10 more
- gins2: (Cleavage:32-cell, RNA in situ); (Blastula:512-cell, RNA in situ); 36 more
- wars2: (Pharyngula:High-pec, RNA in situ); (Pharyngula:Prim-5, RNA in situ); 33 more
- mylk3: (Larval:Protruding-mouth, RT-PCR) PMID:40915331
- mafbb: (Segmentation:26+ somites, RT-PCR) PMID:16999953
- alg14: (Segmentation:20-25 somites, RNA in situ); (Cleavage:16-cell, RNA in situ); 32 more
- zdhhc23b (zDHHC palmitoyltransferase 23b): (Blastula:Oblong, RT-PCR) PMID:27235108; (Cleavage:16-cell, RT-PCR) PMID:27235108; 18 more
- hoxb2a: (Segmentation:10-13 somites, RT-PCR) PMID:35739109
- wu:fj39h09 (wu:fj39h09): (Zygote:1-cell, RNA in situ); (Blastula:128-cell, RNA in situ); 32 more
- pnmt (phenylethanolamine N-methyltransferase): (Pharyngula:Prim-5, RT-PCR); (Larval:Day 6, RT-PCR) PMID:39956313; 1 more
- usp7: (Blastula:Dome, RNA in situ); (Segmentation:1-4 somites, RNA in situ); 32 more
- wu:fc51d09: (Gastrula:Bud, RNA in situ); (Blastula:30%-epiboly, RNA in situ); 1 more
- clstn3: (Larval:Protruding-mouth, RT-PCR) PMID:25463516; (Hatching:Long-pec, RT-PCR) PMID:25463516; 19 more
- sst1.2: (Larval:Days 7-13, RT-PCR) PMID:28132765
- ndufs7 (NADH:ubiquinone oxidoreductase core subunit S7): (Larval:Day 5, RNA-seq) PMID:40649845
- cdh4: (Larval:Protruding-mouth, western) PMID:15918170
- ep300b: (Gastrula:Bud, RNA in situ); (Segmentation:5-9 somites, RNA in situ); 16 more
- psmc6: (Segmentation:26+ somites, RNA in situ); (Blastula:Dome, RNA in situ); 32 more
- gfer: (Gastrula:Bud, RNA in situ); (Pharyngula:Prim-15, RNA in situ); 34 more
- tmtc2b: (Hatching:Long-pec, RT-PCR) PMID:39768162
- stmn2a: (Segmentation:26+ somites, RT-PCR) PMID:19272335; (Blastula:High, RT-PCR) PMID:19272335; 37 more
- angpt1: (Pharyngula:Prim-25, RT-PCR) PMID:18996177; (Pharyngula:Prim-25, RT-PCR) PMID:11500985; 21 more
- qtgal: (Gastrula:Shield, RNA in situ); (Blastula:256-cell, RNA in situ); 32 more
- mthfd1b (methylenetetrahydrofolate dehydrogenase (NADP+ dependent) 1b): (Blastula:128-cell, RT-PCR) PMID:22480165; (Hatching:Long-pec, RT-PCR) PMID:22480165; 37 more
- trhrb: (Adult, RT-PCR) PMID:31952464
- il2rb: (Larval:Protruding-mouth, RT-PCR) PMID:17640376
- slc43a1a: (Larval:Protruding-mouth, RT-PCR) PMID:25872869
- hhip: (Zygote:1-cell, RNA in situ) PMID:16765934; (Hatching:Pec-fin, RNA-seq) PMID:35457018; 4 more
- mapk15: (Segmentation:14-19 somites, RT-PCR) PMID:16774848; (Blastula:256-cell, RT-PCR) PMID:16774848; 37 more
- ppp6r2a: (Cleavage:2-cell, RNA in situ); (Blastula:256-cell, RNA in situ); 32 more
- cbr1l (carbonyl reductase 1-like): (Segmentation:26+ somites, RT-PCR) PMID:16999953
- col4a2 (collagen, type IV, alpha 2): (Blastula:512-cell, RT-PCR) PMID:37002899; (Gastrula:Bud, RT-PCR) PMID:37002899; 15 more
- mapk7: (Blastula:128-cell, RT-PCR) PMID:16774848; (Gastrula:50%-epiboly, RT-PCR) PMID:16774848; 52 more
- psmc5: (Gastrula:Germ-ring, RNA in situ); (Zygote:1-cell, RNA in situ); 32 more
- tafazzin: (Hatching:Long-pec, RT-PCR) PMID:40603434; (Hatching:Long-pec, RT-PCR) PMID:16794186; 19 more
- nr4a2b: (Larval:Protruding-mouth, RT-PCR) PMID:18638558; (Gastrula:Germ-ring, RNA in situ) PMID:18638558; 59 more
- golgb1: (Larval:Day 5, RT-PCR) PMID:28546340
- scinla: (Blastula:Sphere, RT-PCR) PMID:12629212; (Gastrula:50%-epiboly, RNA in situ) PMID:12629212; 23 more
- srebf2 (sterol regulatory element binding transcription factor 2): (Juvenile:Days 45-89, RT-PCR) PMID:36613558; (Adult, RT-PCR) PMID:22623957; 6 more
- ntn5: (Pharyngula:Prim-5, RT-PCR) PMID:39166841
- axl: (Gastrula:75%-epiboly, expression assay) PMID:23234507; (Segmentation:1-4 somites, expression assay) PMID:23234507; 27 more
- tyms: (Larval:Day 4, RNA-seq) PMID:35346037; (Gastrula:Bud, immunohistochemistry) PMID:16751599; 84 more
- hmgb1a: (Pharyngula:Prim-15, RT-PCR) PMID:20804857; (Gastrula:Shield, RNA in situ); 39 more
- dgat2: (Larval:Days 7-13, RT-PCR) PMID:29896183; (Larval:Days 7-13, RT-PCR) PMID:34537814; 5 more
- tcf3a: (Segmentation:1-4 somites, RT-PCR) PMID:35222539; (Hatching:Long-pec, RT-PCR) PMID:28654864; 2 more
- si:ch211-149a19.3: (Larval:Days 7-13, RT-PCR) PMID:29692779
- irx1a: (Blastula:30%-epiboly, RNA in situ) PMID:21061380; (Blastula:128-cell, RNA in situ) PMID:21061380; 23 more
- vax1: (Pharyngula:Prim-15, RT-PCR) PMID:21555593
- itm2bb (integral membrane protein 2Bb): (Gastrula:Shield, RNA in situ); (Gastrula:Germ-ring, RNA in situ); 7 more
- itga9: (Pharyngula:Prim-5, RT-PCR) PMID:26420840; (Gastrula:Bud, RT-PCR) PMID:26420840
- ndufs5: (Gastrula:Bud, RNA in situ); (Blastula:Oblong, RNA in situ); 32 more
- picalmb: (Cleavage:2-cell, RNA in situ); (Blastula:1k-cell, RNA in situ); 32 more
- rhol: (Larval:Days 21-29, RT-PCR) PMID:21447259; (Larval:Protruding-mouth, RT-PCR) PMID:40429749
- tgfbrap1: (Larval:Protruding-mouth, RT-PCR) PMID:30867839
- kdm3b: (Zygote:1-cell, RNA in situ); (Blastula:128-cell, RNA in situ); 32 more
- plod2: (Gastrula:Shield, RT-PCR) PMID:34571620; (Pharyngula:Prim-5, RT-PCR) PMID:34571620; 4 more
- mycn: (Gastrula:Shield, RNA in situ) PMID:15661639; (Pharyngula:Prim-15, RT-PCR) PMID:29225165; 2 more
- ucmab: (Pharyngula:Prim-15, RNA in situ); (Segmentation:26+ somites, RNA in situ); 32 more
- nrxn1a: (Blastula:512-cell, RT-PCR) PMID:17041151; (Segmentation:5-9 somites, RT-PCR) PMID:17041151; 38 more
- gadd45aa (growth arrest and DNA damage inducible alpha a): (Larval:Day 4, RT-PCR) PMID:34572426; (Segmentation:10-13 somites, RNA in situ) PMID:21784840; 12 more
- tmem17: (Gastrula:90%-epiboly, RNA in situ); (Gastrula:50%-epiboly, RNA in situ); 9 more
- stag2a: (Segmentation:5-9 somites, RNA in situ) PMID:33365313; (Blastula:Sphere, RT-PCR) PMID:33365313; 7 more
- cpa4: (Hatching:Pec-fin, RT-PCR) PMID:20885977; (Hatching:Long-pec, RT-PCR) PMID:20885977; 8 more
- fzd8b: (Segmentation:10-13 somites, RNA in situ) PMID:9753682; (Gastrula:Shield, northern) PMID:9753682; 9 more
- arhgef12a: (Blastula:Sphere, RNA in situ) PMID:31467124; (Cleavage:4-cell, RNA in situ) PMID:31467124; 1 more
- dlk1: (Hatching:Long-pec, RT-PCR) PMID:41327404
- igfbp6a: (Hatching:Long-pec, RT-PCR) PMID:19279291; (Hatching:Pec-fin, RT-PCR) PMID:19279291; 6 more
- rad51c: (Zygote:1-cell, RT-PCR) PMID:30791195; (Blastula:Dome, RNA in situ); 36 more
- lhx1a: (Gastrula:50%-epiboly, RT-PCR) PMID:20044811; (Segmentation:5-9 somites, RT-PCR) PMID:20044811
- ube2a: (Larval:Day 4, RT-PCR) PMID:34831364; (Larval:Day 5, RT-PCR) PMID:34831364; 6 more
- vegfba: (Larval:Protruding-mouth, RT-PCR) PMID:38235293; (Hatching:Long-pec, RT-PCR) PMID:23454196; 1 more
- gnb1b (G protein subunit beta 1b): (Larval:Days 7-13, RT-PCR) PMID:28378834; (Blastula:30%-epiboly, RNA in situ); 8 more
- ack: (Gastrula:75%-epiboly, expression assay) PMID:23234507; (Gastrula:Germ-ring, expression assay) PMID:23234507; 27 more
- stk11: (Blastula:Dome, RT-PCR) PMID:27264935; (Hatching:Long-pec, RT-PCR) PMID:27264935; 100 more
- ambn: (Larval:Day 5, RT-PCR) PMID:37009414; (Adult, RT-PCR) PMID:37009414
- dnajc10: (Segmentation:5-9 somites, RNA in situ); (Pharyngula:Prim-25, RNA in situ); 32 more
- gb:am422112: (Blastula:Sphere, RT-PCR) PMID:17490614
- adrb3b: (Larval:Day 5, RT-PCR) PMID:19540320; (Juvenile:Days 30-44, RT-PCR) PMID:19540320; 2 more
- rad50: (Hatching:Long-pec, RT-PCR) PMID:30955321
- daam1b: (Pharyngula:Prim-15, RNA in situ); (Pharyngula:Prim-25, RNA in situ); 6 more
- ptgr1.1: (Blastula:Dome, RNA in situ); (Segmentation:20-25 somites, RNA in situ); 32 more
- znrd2: (Pharyngula:Prim-15, RNA in situ); (Gastrula:75%-epiboly, RNA in situ); 32 more
- rad17: (Blastula:256-cell, RNA in situ); (Blastula:30%-epiboly, RNA in situ); 32 more
- slc2a11b: (Larval:Days 7-13, RT-PCR) PMID:19458281; (Gastrula:Germ-ring, RT-PCR) PMID:19458281; 27 more
- fbl: (Gastrula:Shield, RNA in situ) PMID:29477341
- kifbp: (Segmentation:20-25 somites, RNA in situ) PMID:20621975
- pcdh8.1: (Blastula:30%-epiboly, RNA in situ) PMID:9693142; (Segmentation:14-19 somites, expression assay) PMID:25417113; 2 more
- ube2q1: (Cleavage:4-cell, RNA in situ); (Blastula:128-cell, RNA in situ); 32 more
- ntrk2a: (Cleavage:64-cell, RT-PCR) PMID:11600319; (Gastrula:75%-epiboly, RT-PCR) PMID:11600319; 8 more
- rasgef1ba: (Larval:Protruding-mouth, RT-PCR) PMID:17239665; (Blastula:Sphere, RT-PCR) PMID:17239665; 23 more
- ptk2aa (protein tyrosine kinase 2aa): (Hatching:Long-pec, western) PMID:28625871
- ngfb: (Larval:Day 4, RT-PCR) PMID:26076409
- gpcpd1: (Gastrula:90%-epiboly, RNA in situ); (Blastula:30%-epiboly, RNA in situ); 32 more
- cd79a: (Pharyngula:Prim-5, RT-PCR) PMID:36291730
- tbk1: (Larval:Day 5, western) PMID:29441066; (Larval:Day 5, RT-PCR) PMID:29441066; 10 more
- sc:d0284: (Blastula:128-cell, RNA in situ); (Hatching:Pec-fin, RNA in situ); 32 more
- rhcgl1: (Larval:Day 5, RT-PCR) PMID:19279128; (Larval:Day 6, RT-PCR) PMID:28725727; 5 more
- zgc:113050: (Blastula:Sphere, RNA in situ); (Gastrula:50%-epiboly, RNA in situ); 32 more
- dock4a: (Zygote:1-cell, RNA in situ) PMID:26578796; (Pharyngula:Prim-5, RNA in situ) PMID:26578796; 8 more
- ptrh2: (Pharyngula:Prim-5, RNA in situ); (Gastrula:90%-epiboly, RNA in situ); 32 more
- mpzl3: (Segmentation:10-13 somites, RNA in situ); (Segmentation:5-9 somites, RNA in situ); 32 more
- zgc:103759: (Blastula:256-cell, RNA in situ); (Cleavage:2-cell, RNA in situ); 32 more
- nod1 (nucleotide-binding oligomerization domain containing 1): (Juvenile:Days 30-44, RT-PCR) PMID:19699229; (Larval:Protruding-mouth, RT-PCR) PMID:19699229; 8 more
- bco2l: (Hatching:Long-pec, western) PMID:22764054; (Pharyngula:Prim-5, RNA in situ) PMID:22764054; 1 more
